TENM3
Homo sapiens, Harmonizome dataset Pathway Commons Protein-Protein Interactions

teneurin transmembrane protein 3.  (NCBI Entrez Gene Database, 55714)

Link: http://www.ncbi.nlm.nih.gov/gene/55714
Set type: interacting protein
Association: protein-protein associations from low-throughput or high-throughput protein-protein interaction data
Measurement: association by data aggregation

Genes (454):
RPL6, PDIA6, KRT10, MYBBP1A, TF, DAZAP1, TUBB4B, DSP, MDH2, LYAR, ALDOC, AHCY, TRIM21, EEF2, SEC23A, PABPN1, TUBB, RPL21, IPO5, UBA52, KRT13, H4C6, HSPA6, RBMXL2, SERPINB4,
RAB39A, PFN2, HSPA5, HSD17B4, TGM1, TEX10, CARM1, SLC25A5, ACTN1, TMEM160, KARS1, KRT5, SNRPD1, SEC24A, SSBP1, HADHB, IGHG2, SNRPB, TAF15, H1-2, KRT17, RBM34, SFN, COXFA4, TBC1D2B,
PSMB2, LMNA, BRIX1, EIF5A, C1QBP, ARF1, CDK4, HNRNPD, KRT16, HSD17B10, HSPH1, ILF2, FLCN, MATR3, XRCC6, YWHAB, KRT75, TUBB1, NBR1, RAB7A, PGAM2, EXOSC9, NCOA7, PSMA6, TMED10,
HSP90AA2P, CPSF6, HNRNPUL1, RPL14, POF1B, RPL36, ALDH2, NEK9, RPLP1, PDIA3, QPCT, RPN1, DOK1, ENO1, RTCB, AGO1, NIPSNAP1, NACA, PRRC2C, YAE1, S100A8, PHGDH, EEF1G, KRT3, SRSF7,
RPS19, TCP1, RPL13A, SNRPD2, SUPT16H, CCT4, RUVBL2, RPL10A, U2SURP, PLS3, PHB1, ATP5F1C, RPS7, ILF3, CANX, CAPZB, SAMHD1, KRT24, KRT14, KRT4, RPS8, F7, PRKCI, KRT76, LSM2,
PFN1, NEDD4, SNRPC, TXN, RPS17, FLNB, PLEC, DDB1, KRT6C, NUDT21, ALYREF, IGF2BP1, PPP2R2B, NIPSNAP2, RPTN, NSMAF, HNRNPF, NUP210, RBBP6, SSR4, GAPDH, SMAD4, CTSD, RCC2, NUP88,
WBP2, YWHAE, PLOD3, TUBA1C, ACTBL2, RPL10L, RPL5, PRMT1, TRA2A, EEF1B2, TRAP1, RAB15, AIFM1, RPS4X, PABPC4, PABPC1, ACTB, VTN, RPL30, HSP90AA1, NXF1, FASN, RSL1D1, GABARAP, GPC6,
CCT3, RANBP6, PPIA, CIRBP, EFTUD2, HNRNPA2B1, TIAL1, HSPA1L, SRSF3, RPL3, DDX21, HACD3, RAB33B, MCM3, RBM14, RPS20, SDHB, GART, RPL4, CYP4Z2P, GFAP, ALB, WDR11, CTSA, YWHAZ,
SNRNP200, PCBP1, SERPINB2, GYG1, UBC, AMPD1, PRDX2, CYP2C8, PRPF38B, JUP, IGF2BP3, KBTBD6, RPL24, PPP2R1A, KRT9, C18orf32, PKP1, RPL13, RPS3, ALDH9A1, FUS, VDAC2, RBM39, MCM5, PRPF19,
RCN2, GSTP1, RPL27, WDR77, HNRNPAB, ELAVL1, HSP90AB1, MIF, FTSJ3, GSN, WDR45B, SEC24C, RAB1A, RPL11, PCBP2, ACTA2, AGO2, RPLP0, ATP5F1A, IMPDH2, CBR3, HNRNPDL, CTPS1, BUB3, ANK2,
FLG2, TOP1, SSB, HNRNPH3, FNIP1, DDX1, IGKV1-5, TUBA4A, HNRNPR, DUT, PLOD1, SFPQ, ATG7, ATP5MG, GABARAPL1, RPS18, NUCLEOLIN, RPL7A, EPDR1, SPTAN1, DLD, KRT6B, PPP2CA, NAP1L1, EZR,
RPLP2, DSC2, KEAP1, FLNA, DHX15, RPL15, KRT82, RPS5, SERBP1, SRSF1, RDX, SDHA, EIF5A2, MTHFD1, DDX5, AGL, EEF1A2, DCD, CAD, PRDX1, LDHA, PSMC3, HSPA9, PRMT5, HSPA4,
NME1, HNRNPU, DHX30, DDOST, DGAT2L7P, RPL19, EPPK1, ATP5PO, SEC24B, HNRNPH1, AHNAK, HSPA8, RPS10, SNRPD3, HPRT1, DNAJB1, SNRPE, RPL12, PRPF39, PRKDC, APOBEC3B, SF3B3, RPL18, CALR, SNRNP70,
CDC5L, KRT2, S100A11, TAGLN2, NUP214, ECH1, YTHDC2, HSPA1B, ATG4B, ANXA1, G3BP1, MYH9, HNRNPH2, EWSR1, H1-10, RPL23A, KRT77, GYS1, RPS13, GRWD1, LGALS3BP, HSP90B1, HSPA7, RPS9, HSPE1,
PTBP1, CSTB, LGALS7B, TFG, CLIC1, RPS14, PKM, KHSRP, PAICS, HNRNPA1, MOV10, PWP1, GABARAPL2, LGMN, SRSF5, RPL22, ANXA7, NPM1, TNRC6B, EEF1A1, HNRNPK, CLTC, VIM, DLAT, ATP5F1B,
HNRNPL, PGK1, DSG1, LETM2, H2BC21, PRDX3, RPL31, KYAT3, U2AF2, CRKL, ENO2, SNRPG, RPS24, RO60, PRPH, ALDH3A2, TIMM50, RCBTB1, RPS16, HSPB1, HNRNPM, IGHM, RPS2, PRDX4, POLR2A,
BCKDHA, SQSTM1, CCT8, CFL1, DDX3X, DHX9, HNRNPC, S100A9, SPTBN1, RBBP4, H2BC13, MYL6, SRP14, SERPINB3, PSMB1, TIA1, NUDT1, PRDX6, DNAJC10, RPS6, KRT1, SERPINB13, ATG3, CCT2, CALML5,
ACOX1, SRRT, GTF2I, HNF1A, H2AC4, SLC25A3, FAM91A1, PCBD1, HNRNPA3, KRT6A, NIF3L1, RPL8, S100A16, ANXA2, CUL3, PIP, XRN2, ACADM, RPS23, EIF4A1, CLTCL1, ANXA4, SYNCRIP, PSMB5, HSPD1,
DDX17, HADHA, STBD1, CAT
